Disease: Autosomal dominant optic atrophy, classic form
Species: Homo sapiens
Database: Orphanet rare diseases and associated genes
Description: A rare neuro-ophthalmological disease which is one of the most common forms of hereditary optic neuropathy characterized by progressive bilateral visual loss with an onset during the first decade of life, associated with optic disc pallor, visual acuity loss, visual field deficits and color vision defects.
Identifier: ORPHA:98673
Parent terms: is a Mitochondrial oxidative phosphorylation disorder with no known mechanism; is a Autosomal dominant optic atrophy

Associated genes (3):
- DNM1L (dynamin 1L): disease-causing germline mutation(s), PMID:28969390
- OPA1 (OPA1 mitochondrial dynamin like GTPase): disease-causing germline mutation(s), PMID:20301426
- PPIB (peptidylprolyl isomerase B): disease-causing germline mutation(s), PMID:41045073
